Organism: Homo sapiens
Source: ChEA3 tissue library, ovary
Content: genes co-expressed with the factor in samples of this tissue

Co-expressed genes (300):
ZNF668, EXOSC4, URM1, MANBAL, GFER, TLCD3A, YDJC, SSNA1, NOB1, SPOUT1, AC009245.3, CDC42EP2, CLPP, ADRM1, NAPA, SLX9, MRPS24, NICOL1, DOHH, TSR3, MLST8, SRM, BNIP1, POLD2, RUVBL2,
ATAD3A, PUSL1, MBLAC1, IDH3G, WDR18, CISD3, GSS, FDX2, PHB1, NANS, DTYMK, ACOT7, MRPS2, POLR2E, SCAND1, DPM2, CATSPERQ, PSMA7, AURKAIP1, AC007969.5, TMEM177, OVCA2, STRA13, ERAL1, RPL13AP25,
PSMC3, SNAPC2, NUDT1, RCE1, AKT1S1, PPIAP6, PIH1D1, PPIAP11, AP2S1, CIAO2B, PGP, IFRD2, BAD, MRPL4, TMEM115, ACOT8, MZT2B, NT5C, MRPL9, KRT18P48, PPIAL4A, IMP4, HAUS7, KRT18P11, RP11-219G10.1,
WRAP53, NOC4L, FAM24B, JAGN1, NSUN5, PRR13, MRPL2, SF3A2, RP11-436H11.1, RPS2P7, AB019441.29, PAXX, TMEM11, PLD6, RPS19BP1, CDPF1, MRPS34, CDC45, ANTKMT, SF3B4, MYG1, ZNF787, RNPS1, RPL35P1, RPSAP8,
MTFP1, HSD17B10, BAX, MPG, TPD52L2, KRT18P49, PKMYT1, RPL7AP11, MYDGF, CTU1, GMPPA, NAA80, RP1-159M24.1, GAPDH, C1orf53, NDUFS8, G6PC3, SGTA, RPL26P37, TIMM13, PINX1, RRS1, TRPT1, AP000347.4, TMEM222,
SAC3D1, CHLSN, AIMP2, RP11-734J24.1, KB-1683C8.1, NUDC, GADD45GIP1, DNLZ, RP11-681N23.1, AC018463.5, CHCHD4, SLC25A5P3, CUEDC2, GRWD1, MRPL12, HMOX2, BCKDK, HMBS, RP11-30K9.1, MDH2, NDUFS6, DCTPP1, SMYD5, RP11-415K20.1, SNRPA,
PPIAP33, RPSAP12, RPS2, KRT18P3, CLMB, KRT18P66, MAP2K2, RPL12P13, RNF126, AARSD1, UBL7, PDF, PYY2, PFN1, PRMT1, TSPO, ATP6V0C, RP11-16F15.2, MRPL37, AAMP, CSTF2, CPTP, TEAD4, PERM1, EMC8,
RPS15AP38, ARL2, ZNF598, RPS2P55, PEDS1-UBE2V1, RAB1B, ATP5MC2, FEN1, RP11-84H6.1, MRM3, RPS12P23, ALYREF, RP11-104G3.2, VTI1BP2, RP4-669L17.8, GINS2, SNRNP25, MRPL23, FARSA, RP11-254G11.1, SNU13, AC068533.7, TK1, YIF1A, EIF3G,
SAMM50, RPSAP47, NRGN, RPS20P2, NFKBIL1, KRT18P40, RP11-203F10.6, ADPRS, LYPLA2, DDX56, RPS15, RP3-417G15.1, H2AX, SIRT6, EGFL7, CTD-2290P7.1, RP11-400K9.1, RPS4XP11, POP7, BCL2L12, RP11-200A13.2, RPSAP9, EIF5A, CCDC85B, POLDIP2,
ZHX1-C8orf76, LSM10, RPL7AP66, CLTB, CCDC124, UBE2S, C11orf68, NKX2-8, CCDC86, KRT18P68, RP11-416L21.1, SURF2, KRT18P45, HSPBP1, MRPL27, VSTM1, FAM86C1P, DNTTIP1, RPL30P14, KRT8P36, ECSIT, AGPAT2, TUBA1C, UBTD1, EMC6,
TIMM10, TUT1, MRPS12, CDT1, FXN, GAPDHP67, CCDC137, MRTO4, RP11-336N8.3, RP11-156F23.2, PITX1, RPL13AP23, KRT18, MAD2L2, ADPRM, RP11-324J13.1, RALY, AC022210.2, TIMM8A, TNFRSF12A, AAAS, RP11-366M4.1, ATF4P4, PAFAH1B3, AC009362.2,
PEMT, EMD, ADM5, RP3-507I15.1, DDX54, EIF3FP3, KRT18P19, ZNHIT2, PEBP1P2, KRT18P52, TOE1, NCLN, TUFM, RPS20P14, TRMT61A, ALG3, ATPAF2, AC079922.2, RPL27AP, MIF, NLE1, KB-226F1.4, CDC20, STUB1, RPL19P21

Transcription factor: ZNF408 (zinc finger protein 408)
